proteoglycan biosynthetic process
Mus musculus, Gene Ontology annotations

The chemical reactions and pathways resulting in the formation of proteoglycans, any glycoprotein in which the carbohydrate units are glycosaminoglycans.

Identifier: GO:0030166
Synonyms: proteoglycan anabolism; proteoglycan biosynthesis; proteoglycan formation; proteoglycan synthesis
Parent terms: is a proteoglycan metabolic process; is a glycoprotein biosynthetic process
Child terms with annotated genes: heparan sulfate proteoglycan biosynthetic process (29); keratan sulfate proteoglycan biosynthetic process (4); chondroitin sulfate proteoglycan biosynthetic process (24); dermatan sulfate proteoglycan biosynthetic process (7)
Aspect: biological process
Evidence codes: IBA biological aspect of ancestor; IDA direct assay; IEA electronic annotation; IMP mutant phenotype; ISO sequence orthology; ISS sequence or structural similarity

Genes annotated directly (13):
- B3galt6 (UDP-Gal:betaGal beta 1,3-galactosyltransferase, polypeptide 6): involved in, ISS; IEA; ISO
- Cant1 (calcium activated nucleotidase 1): involved in, ISS; IBA; IEA; ISO
- Xylt1 (xylosyltransferase 1): involved in, IEA; ISS; ISO
- Igf1 (insulin-like growth factor 1): involved in, IEA; ISO
- Man1c1 (mannosidase, alpha, class 1C, member 1): acts upstream of or within, ISO
- Foxl1 (forkhead box L1): acts upstream of or within, IMP PMID:11555641
- Ext1 (exostosin glycosyltransferase 1): acts upstream of or within, IMP (part of ossification; part of embryonic skeletal limb joint morphogenesis; part of bone growth) PMID:21185280
- Bmpr2 (bone morphogenetic protein receptor type 2): involved in, ISS
- Chst8 (carbohydrate sulfotransferase 8): acts upstream of or within, IDA PMID:10988300 | involved in, ISS; IBA; IEA; ISO
- Bmpr1b (bone morphogenetic protein receptor, type 1B): involved in, ISS
- Xylt2 (xylosyltransferase II): acts upstream of or within, IMP PMID:17517600 | involved in, IEA
- Acan (aggrecan): acts upstream of or within, IMP PMID:3070812
- Csgalnact2 (chondroitin sulfate N-acetylgalactosaminyltransferase 2): involved in, ISS; IEA; ISO

Genes annotated directly: involved in, IBA (7):
Chst9, B4galt7, Chst11, Chst12, Chst10, Chst13, Fam20b

Further genes annotated to more specific terms (45):
- B3gat1 (beta-1,3-glucuronyltransferase 1)
- B3gat2 (beta-1,3-glucuronyltransferase 2)
- B3gat3 (beta-1,3-glucuronyltransferase 3)
- B3gnt7 (UDP-GlcNAc:betaGal beta-1,3-N-acetylglucosaminyltransferase 7)
- B4galt4 (UDP-Gal:betaGlcNAc beta 1,4-galactosyltransferase, polypeptide 4)
- Chpf (chondroitin polymerizing factor)
- Chpf2 (chondroitin polymerizing factor 2)
- Chst1 (carbohydrate sulfotransferase 1)
- Chst14 (carbohydrate sulfotransferase 14)
- Chst3 (carbohydrate sulfotransferase 3)
- Chst5 (carbohydrate sulfotransferase 5)
- Chst7 (carbohydrate sulfotransferase 7)
- Chsy1 (chondroitin sulfate synthase 1)
- Chsy3 (chondroitin sulfate synthase 3)
- Csgalnact1 (chondroitin sulfate N-acetylgalactosaminyltransferase 1)
- Cytl1 (cytokine-like 1)
- Dse (dermatan sulfate epimerase)
- Ext2 (exostosin glycosyltransferase 2)
- Extl1 (exostosin-like glycosyltransferase 1)
- Extl3 (exostosin-like glycosyltransferase 3)
- Galnt3 (polypeptide N-acetylgalactosaminyltransferase 3)
- Glce (glucuronyl C5-epimerase)
- Hs2st1 (heparan sulfate 2-O-sulfotransferase 1)
- Hs3st1 (heparan sulfate (glucosamine) 3-O-sulfotransferase 1)
- Hs3st2 (heparan sulfate (glucosamine) 3-O-sulfotransferase 2)
- Hs3st3a1 (heparan sulfate (glucosamine) 3-O-sulfotransferase 3A1)
- Hs3st3b1 (heparan sulfate (glucosamine) 3-O-sulfotransferase 3B1)
- Hs3st4 (heparan sulfate (glucosamine) 3-O-sulfotransferase 4)
- Hs3st5 (heparan sulfate (glucosamine) 3-O-sulfotransferase 5)
- Hs3st6 (heparan sulfate (glucosamine) 3-O-sulfotransferase 6)
- Hs6st1 (heparan sulfate 6-O-sulfotransferase 1)
- Hs6st2 (heparan sulfate 6-O-sulfotransferase 2)
- Hs6st3 (heparan sulfate 6-O-sulfotransferase 3)
- Lipc (lipase C, hepatic type)
- Ndst1 (N-deacetylase/N-sulfotransferase (heparan glucosaminyl) 1)
- Ndst2 (N-deacetylase/N-sulfotransferase (heparan glucosaminyl) 2)
- Ndst3 (N-deacetylase/N-sulfotransferase (heparan glucosaminyl) 3)
- Ndst4 (N-deacetylase/N-sulfotransferase (heparin glucosaminyl) 4)
- Pxylp1 (2-phosphoxylose phosphatase 1)
- Slc35b2 (solute carrier family 35, member B2)
- Slc35d1 (solute carrier family 35 (UDP-glucuronic acid/UDP-N-acetylgalactosamine dual transporter), member D1)
- Slc35d2 (solute carrier family 35, member D2)
- Ugdh (UDP-glucose dehydrogenase)
- Ust (uronyl-2-sulfotransferase)
- Vangl2 (VANGL planar cell polarity 2)
